Cell type: Microglia, spinal cord
Species: Homo sapiens
Database: Human Reference Atlas ASCT+B tables
Located in: lumbar spinal cord white matter; lumbar spinal cord dorsal horn; lumbar spinal cord ventral horn; lumbar spinal cord lateral horn
Organ: spinal cord
References: https://doi.org/10.1016/j.neuron.2023.01.007

Gene markers (1):
AIF1

Protein markers (1):
AIF1
